# POU5F1 (POU class 5 homeobox 1)

Organism: Homo sapiens
Source: ChEA3 tissue library, skin
Content: genes co-expressed with the factor in samples of this tissue

Co-expressed genes (300):
AZGP1P2, CRYBB1, RP4-640E24.1, VENTXP2, LIM2, SOX2, ABI3, UOX, RP11-132A1.6, RP11-807H22.5, CD55, SPINK1, CTAGE10P, GSN, POU5F1P3, C8B, MT3, FOLR3, IGFBP6, VSIG10L, AMIGO3, TCN2, NIPA1, FOXO1B, DPYSL3,
SLC6A3, COL10A1, TMIGD3, NPTXR, OR10AC1, SNRPN, LIN28A, USP44, DCSTAMP, SALL4, CRIPTO, VRTN, FZD5, TRIM71, SCN4A, LIN28B, CRIP3, SEPHS1, CECR2, RIMS4, CRYGEP, SYT6, L1TD1, CALCR, UNC5D,
DNMT3B, BEND4, GVINP2, NMRK2, NR6A1, ZDHHC19, RP11-642E20.3, GDF15, BNIP3P9, ADD2, GOT2P1, KIF1A, PHC1, KLKB1, ADRA1D, ERVV-2, TAFA4, CACNA1I, RP5-1155K23.4, TUNAR, GRID2, ZIC3, VASH2, KLHDC7A, OTX2,
CAMKV, ARID3B, PODXL, RCOR2, GABRB3, LARP7, TEK, ZSCAN10, ACVR2B, CENPVL1, RP11-141O19.1, PROKR1, RP11-573D15.1, ZFP42, FAM131B, PDZD4, TERF1, RCN2, CNMD, PIM2, N4BP3, YBX2, PHC1P1, ZIC5, RP1-302G2.5,
C13orf42, SLC7A3, RP11-554D14.2, C6orf15, ZDHHC22, AASS, MSX2P1, GALNT17, JARID2, ETV4, SEPTIN14P2, GDF3, CBS, IGF2BP1, SNAI3, LL0XNC01-16G2.1, GSR, CNTNAP2, TRIAP1P1, SYT1, PRDM14, CHST4, ANKRD18CP, APELA, ANKRD24,
SALL2, FGFR4, CCDC92B, CRYGB, JADE1, UCHL1, TMEM174, CALB1, JPH3, APLNR, JPH4, RAB15, UGP2, PIPOX, SPRY4, TET1, CLDN6, DPPA4, ZIC2, MSH2, OGDHL, CBX2, SINHCAF, GABRA5, CACNG5,
MCRIP2P1, GAL3ST3, KIF5C, PRM1, UNC13A, SLC2A3, POU5F1P2, NKAIN1, POLR3G, HS3ST5, RP11-323I15.2, RAB17, DPEP3, LRFN2, KCNG3, ALPL, RASL11B, LAPTM4B, PDE9A, NLN, KIRREL2, ANOS1, IGSF21, BTN1A1, SEMA6A,
RP11-240B13.2, KLF4, RP11-1180F24.3, ITM2C, PHF21B, LHFPL4, ABCB10P1, PABPC1L2B, PSIP1, NLGN4X, DDX10, NIPSNAP1, UCMA, TMEM132B, FAM169A, DGKK, NNAT, GLDC, CHST8, C19orf84, IGLON5, SLC17A5, HTR7, AMBP, CTD-2561J22.2,
ENTREP2, STRBP, SYT3, CD24, C16orf96, NANOG, VWDE, MSANTD3-TMEFF1, PROM1, COL26A1, ITLN2, MYCLP1, PDYN, FZD7, OR3A2, NAP1L3, ADCY5, EPHA1, RP11-524C21.1, IL17RD, LRRN1, FXYD7, MFSD6L, SCG3, KLHL23,
RIPPLY1, PRSS44P, LRRC3B, IGF2BP3, HMGA1, PRSS46P, GFPT2, SCAMP5, ALPK3, PLA2G3, NFE2L3, TSPAN33, ADCY2, SMPDL3B, WNK3, GRPR, ART5, RP11-807H22.6, AC124312.1, TBX22, CHST13, GET1P1, RP11-168P6.2, OAZ2, TACR3,
FAM220CP, SYT4, LY6L, DAZL, TCEAL5, PGAM1, GPR20, PALM3, TRIM28, JAKMIP2, PROKR2, CPNE9, FRAS1, MAGEL2, B3GNT7, GRIK5, SYT2, ZNF589, TUBB2B, GH2, ZNF732, RP11-420K14.3, RP11-114H24.2, RPL39L, AC060834.2,
PI16, BRSK1, YIF1B, CTC-320C6.1, GHRHR, TEX15, ROR1, RP11-255A11.4, ECEL1P1, IGSF1, TMEM178B, SUPT20HL2, RAB3C, TEX36, UTF1, SLC16A1, CD200, FAM163B, KCNK5, PTPN5, PRSS50, FLT1, PRKCG, GPC4, ADCYAP1R1
